Fusarium virguliforme: curated Gene Ontology annotations
Source: UniProt-GOA
Evidence codes: ISS sequence or structural similarity

cytoplasm (cellular component, GO:0005737)
- SNF1 (Sucrose non-fermenting protein kinase 1): located in, ISS

nucleus (cellular component, GO:0005634)
- SNF1: located in, ISS

protein serine kinase activity (molecular function, GO:0106310)
- SNF1: enables, ISS
